Organism: Drosophila melanogaster
Source: FlyBase gene groups

Members (21):
- Gnptab (N-acetylglucosamine-1-phosphate transferase subunits alpha and beta)
- CG33116 (uncharacterized protein)
- PIG-G (Phosphatidylinositol glycan anchor biosynthesis class G)
- PIG-O (Phosphatidylinositol glycan anchor biosynthesis class O)
- CLS (Cardiolipin synthase)
- PIG-N (Phosphatidylinositol glycan anchor biosynthesis class N)
- Tpt (tRNA 2'-phosphotransferase)
- CG5342 (uncharacterized protein)
- Alg7 (Alg7 dolichyl-phosphate N-acetylglucosaminephosphotransferase)
- Pis (Phosphatidylinositol synthase)
- CG4907 (uncharacterized protein)
- CG6790 (uncharacterized protein)
- PGS1 (Phosphatidylglycerophosphate synthase 1)
- CG7149 (uncharacterized protein)
- CG32099 (uncharacterized protein)
- CG13978 (uncharacterized protein)
- SMSr (Sphingomyelin synthase related)
- Pss (Phosphatidylserine synthase)
- PyK (Pyruvate kinase)
- Cpes (Ceramide phosphoethanolamine synthase)
- bbc (bb in a boxcar)

Gene group: Unclassified phosphorus-containing group transferases (PCGTF-U)
Identifier: FBgg0001261
Parent terms: subgroup of Phosphorus-containing group transferases (PCGTF)
